Organism: Homo sapiens
Source: TISSUES (Jensen lab), knowledge channel; confidence from 1 to 5 (part 1 of 2)
Aspect: BrendaTissueOBO

Genes annotated directly: confidence 4, UniProtKB-RC (7731):
WDR11, GZMH, PPP2R1B, ZNF581, EGFLAM, FIZ1, SLC35D1, ATAD1, TRPV1, TMED2, RAB8B, TYW2, ZFAND3, CAPN2, C1orf56, KAT5, BCAM, ARRDC1, DEK, ATP5PB, MIF, SLC7A9, EMILIN1, MCM2, ANK3,
QRICH1, ACY3, COX6B1, INPP1, PNPT1, CD70, CD177, VSIG10, METTL25, LIMS1, LOXL2, CALML4, TLE4, DDX55, CYB5R3, HIBCH, ATF7IP, FAM161A, UBE2L6, PPCS, GSK3B, TIMM10, KRT1, MAD1L1, PLCH2,
DUS3L, HDGFL2, NDUFS8, FBXO30, HDAC3, ATL2, TBL1XR1, TRIM28, ODAPH, GALK1, ANKEF1, ATXN2L, SLC39A5, EML2, GLCCI1, SEC16B, HSD3B7, HPS3, TUT1, RBM25, RANBP2, MTMR6, PRKG2, CD99, ARHGAP26,
NBEAL2, PPT2, PGC, TOMM7, EIF3K, PARN, KMT2C, CLASP2, NOP14, NHERF1, NT5C3B, NLGN4Y, CCDC47, NDRG1, ASPDH, UQCRB, OCIAD1, PQBP1, SLITRK6, ATF7IP2, HBQ1, DOCK10, CCNA1, MYD88, DCPS,
PIF1, RIBC2, ABCA10, ADH5, ST8SIA1, YWHAE, GEMIN2, PSMA3, CNTD1, PDE2A, INVS, MOB3C, PANK2, SLFN13, SBNO2, SEC24D, KCTD5, MYDGF, ADSS1, FLG2, NXT2, CCT4, MYH14, UNK, TMTC3,
IL6R, RPN1, USO1, SCEL, MICOS13, MTG2, AHI1, TBX2, FBL, CD46, PISD, C16orf54, CXADR, NLGN1, ARHGAP18, COX4I1, CERS6, PDCD6IP, ANKRD9, CNPY3, PRKACA, HNF4G, PUM2, HSD11B2, COX7A2,
APBB2, COPB1, DEPDC7, SLC71A1, IKBIP, ETV7, PCIF1, CCL16, UBXN2A, CCNL2, R3HDM2, FBXO9, VPS50, TOR1B, CLCA4, SLC10A6, SEC63, RRN3, FEM1C, EPB41L2, GCKR, KCNJ13, UGT1A1, MCCC2, UGT2B17,
NRF1, AQP2, VAPA, AFF4, SLC5A4, C9orf78, HNRNPF, CDKN2AIP, RHEBL1, HTR4, CPNE2, SENP1, VRK3, PACSIN2, PLVAP, ARHGAP1, ZFP37, KERA, COPS7A, PTK7, NHP2, CCDC90B, TRPV2, C9, VAMP7,
GOLGA3, DDC, C14orf119, MUC17, RRP7A, TFCP2, PSEN2, GPR171, RPL9, RBP5, RNASEK, CAPN1, PRPF6, CNNM3, TOM1L2, MYL12A, NAT2, ROBO4, CCT6A, ANXA9, ACADL, RNF34, PTGER3, CSTPP1, SH2B1,
PLA2G4C, FOLR1, ADH4, HSD17B11, PGGT1B, GLE1, CLEC4E, DYRK4, PODNL1, VKORC1L1, RNF13, MTSS2, THOC5, CARMIL2, CDC37L1, DPP3, SPIB, MTIF3, GANC, TANK, OAS2, PLGRKT, RIN2, SNRPD1, NIF3L1,
NUP85, POU3F2, ZSCAN9, GCGR, ARSB, SDC2, RELL1, NFATC4, ZNF503, NME6, SETD7, CRISP3, QPCTL, UGT2B4, CXCL6, SLC25A15, SPINT1, PGM3, DGUOK, CLU, PRCC, BCKDHA, NOP56, TMEM175, ZBTB7A,
DGAT2, PARD3, EZR, PLEKHA4, EFNA1, PICK1, SLC29A2, BAZ2A, SLC3A2, ATN1, LYVE1, MTARC2, ICMT, HMGCL, ERGIC3, PDLIM3, PSMA2, LRAT, GPBP1L1, KIF16B, SPMIP4, TMCO6, KIF1C, NIBAN1, BTF3,
HCAR1, NAAA, GRM8, DENND2C, SYAP1, SLC25A5, FIS1, PHGDH, RPL15, ARHGAP12, SLC44A3, WIPF1, RUSF1, VPS13A, RGS19, LPCAT4, CMTM8, VWA1, CDC7, TJP3, ROCK2, EIF2AK3, PEX14, HBG1, H3BN98_HUMAN,
FKBP14, HABP4, CIAO3, PTPN9, YBX1, ITGB6, CHCHD6, CIRBP, NUP160, ZNHIT2, TPT1, PGLS, SNTB2, CLEC18C, DEFA6, SMARCA2, PIGT, CSTB, PPP1CC, NUMB, NUDT9, TNS1, IL10RB, FKBP8, PLPBP,
ERO1A, NMUR2, WSCD1, SAMD4B, ESRP1, DIP2C, SLC1A2, SLCO3A1, KIF13A, HAX1, ELOB, RACK1, HAGH, OSBPL6, KRI1, P2RX4, NEMP1, HBP1, KDELR3, PIK3C2G, PPBP, DNAH1, SPECC1, MMD, FAM114A1,
KLRC2, SMAP2, PDK3, TMCC1, APAF1, ABCA7, MOSPD3, DAAM2, OGFR, SLC34A3, LILRB4, DDX19B, TIMM13, EPHB4, KGD4, KCTD3, CMTM5, USP48, HOXD4, RIPK1, PITPNC1, NSRP1, SH2D1B, ALDH2, ASB13,
SCARB2, MIMS2, CUL4B, PANK4, FIG4, SAMHD1, CCDC80, RPS6KA4, NFATC2, ANKRD17, BSCL2, USF1, SLC2A4RG, DPH5, IARS2, TFF1, PTPRZ1, FAM151A, CARMIL3, CROCC, POLD4, BBS4, MGME1, HSD17B7, ATRIP,
ZNF740, AFAP1L2, SI, LPA, AP2M1, MRPL43, SF3B2, CLDN14, NAXD, H4C4, SMPD3, MRPL52, GALM, P2RY2, ITPR1, RGL2, PSKH1, TLE1, SRPRB, NDUFC2, YWHAZ, TSPAN13, ARPC2, EGFL7, SNTA1,
BMS1, NDUFA7, ASPHD1, CRYAB, ANK1, THAP7, PAK4, COP1, EIF2S2, PRMT9, FBN2, MTERF1, PRPF40A, ITGA4, CREB3L1, CPD, NAPA, SETX, RABL6, EGFR, HOXD8, ARMC5, GSTM1, SNX30, SAE1,
UGT1A6, FMR1, UAP1, IL1R1, TPD52L1, TRIO, HAUS6, DEPDC4, ARHGAP30, CD36, TNK1, RIDA, COL1A1, TRAPPC12, COL4A3, PPP3CA, CXCR3, TEF, PI4K2A, FILIP1, RBP4, NUTF2, MICAL2, AIFM3, CPPED1,
UBTD2, CBX4, GFPT1, USP38, RAF1, H4C12, PDE9A, SYNE1, EMD, PELO, PHLDB1, PPP6R3, TRIM35, BAIAP2L1, QSOX2, IRF7, UBAP1, SARDH, NDUA7_HUMAN, ZRSR2P1, GIGYF1, ZHX2, FH, CYP2C9, GPR17,
PSCA, GOLIM4, FILIP1L, VWA8, CPB2, TP53I13, P4HA1, S100A8, CSMD3, CKMT1A, AFDN, GIMAP6, FGL2, NPRL3, OAS1, UGT2B7, USP10, UBE2S, SLAMF7, ATP2B1, SLC11A2, KRT23, FCER1G, CLIC6, DNM3,
PPP1R3E, NEO1, ICE2, IRF2BPL, SOD3, PSMD5, KLK1, TUBB3, C8G, TMF1, COL4A4, GCLM, ROCK1, RRP36, TPRA1, COL4A6, SUDS3, LRRC8E, CLNS1A, GSS, UTP6, DHRS1, CPOX, CHTOP, CHP1,
GPAT3, THUMPD1, SLTM, PUS3, EIF3M, FBLN1, SIL1, AKAP13, IRF3, MFN2, PGAP2, MLH1, STRN, KRT15, INTS11, EIF2S1, FAM13B, LAMC3, HEXB, SOX5, DPP4, SULT1E1, MRI1, ZNF521, VBP1,
FOXA1, ATP5PO, SMG8, TGOLN2, BCLAF3, SDE2, COQ3, SMC1A, ENDOV, AP2A1, TBC1D15, MFN1, BRD9, ELFN1, CLIC4, TAF3, FBXW5, PRKAA1, ARSF, NUP155, BTD, HNRNPC, HACD4, PSMB5, IRF4,
H2AC16, PJA1, UTP14A, JAK1, DCTN1, ASB2, SLC44A1, AFAP1, MED20, HSD11B1, TACR2, TOP1, GAREM1, KLC2, ANKMY2, EDC3, DNAH10, ZIC1, ITGA6, CPB1, ZNF385B, CDHR2, TMEM143, CCT3, CREM,
TTC7A, EEA1, PLK2, BMPR2, TRAPPC5, ARHGAP45, CFL1, GFER, ODR4, PVRIG, ALDH5A1, ANKS1B, TMX3, XRN2, SSB, CDK5RAP2, DAPP1, SERPINF1, AFTPH, PTPN13, TRIM6, SPINT2, POLK, SERBP1, ACD,
PNKD, MANEA, MUC21, CHMP6, RBP2, THNSL1, ENTPD3, MRPL30, TRMT11, PUF60, CYP4A11, TLR4, ELANE, UNC13B, FXYD5, RNF135, ERCC8, SMIM8, PLXDC2, UBE2T, PHYHD1, PLD1, CLDN7, ZC3H7B, SBF1,
ACTR6, CAV2, SCAP, KLF6, CFHR3, HNRNPU, SPG7, IGSF9, SCAF1, COPG1, SNAP47, PLCD3, GFRA1, RFFL, TRIM34, CDC42, LEAP2, TRIM2, EPB41L5, KCMF1, UPK3A, ASPA, EIF3I, ACBD5, EHD2,
MYLK3, VPREB3, PRXL2A, DNAJB5, SUPT5H, SEC23IP, CTBP1, SLC66A1, GCLC, SLC22A5, THBS1, GRINA, ATP5PF, PIM3, PITHD1, DYNC1LI2, TSEN34, OSBPL7, RAPGEF2, H3C1, DNASE1, PTPN12, SPCS2, UBA1, TRIOBP,
NADK, CDK14, KDM2A, ZNF407, PC, IL15, SLC16A10, SUGT1, PPIB, EIF4G2, MID1, CPSF2, APCS, SNTB1, RHNO1, LGALS9B, ATP6V0B, ZDHHC1, NFKB2, METTL18, TMED5, LAMA1, ATP2C2, DEFA3, DHRS12,
NCKAP1L, KCNH6, ETF1, UBA52, ATP6V1E1, ASXL2, APEH, IGFBP3, SH3GL1, MARCKSL1, SLC16A1, ACP6, ELP6, PAPSS2, HCLS1, GNA11, AGFG1, COMP, SMTN, UGP2, ZMIZ2, NDUFS1, ATXN7L3, DTNBP1, PSMF1,
LACTB2, SLC17A4, STARD5, IRF1, EMP3, IL12RB1, DUSP22, ANKRD49, IPO7, ADCY4, MAP4K5, FEM1A, KRABD5, MACO1, CCDC3, CLK4, PCK1, BCLAF1, SALL1, A1CF, LLGL2, CKMT1B, PGGHG, DMGDH, ACO1,
PMPCB, DCN, FSTL1, HOMER1, LY96, ARHGEF11, RDX, UPP2, MTRES1, GCN1, ADM, SLC16A5, NLRX1, SULF2, MB21D2, PRPF40B, PSMD11, GATD1, AP4M1, ECHS1, DARS2, NPC1L1, LYST, TNFSF13B, CHD9,
PRICKLE3, UPK2, SNRNP70, RINL, SMAD2, DSTYK, NKX2-5, CCDC85C, CDK5RAP3, H3C12, TRIB1, TMEM9, NFKBIB, HPDL, ACTR3B, GPAM, TMEM115, NFE2L3, PIK3R5, LPCAT2, IKZF3, STBD1, ARF6, KAZALD1, FLNC,
BBS9, COMMD10, EPHB1, MDK, MNT, DDAH1, TMPRSS11A, RIMKLA, BCKDK, GLRX3, ZNF789, DNAJC8, TUBA1A, LARP4B, SLC2A2, URI1, CAB39, STT3A, NOL7, MYO1B, PLAAT3, BID, CLCF1, OSBPL8, IFI16,
PIM1, PLCL2, NAALADL2, KLB, CEPT1, TM9SF1, SNX14, PRKAB1, CECR2, ARG2, BAP1, PGAM1, TNFRSF13B, SPINK8, CALB1, MKRN1, PLAC8, CENPA, BRD8, RPS13, SLC38A7, OGN, LRPPRC, CTSS, TMBIM4,
SLC24A5, C19orf33, HNRNPR, MYCBP2, BZW2, CHST12, ZNF365, FAH, LAMA2, SCYL1, APOBEC1, PGLYRP2, PCBP2, UGT1A3, TTPAL, VAV1, RELA, CAMK2D, PYURF, LRP6, PLEKHA7, ZNF212, ALG13, ITGAX, ABCA8,
PTEN, PTOV1, SYNJ1, TM4SF18, TMEM252, HMBOX1, J3KTN4_HUMAN, OGG1, PITRM1, UBE2D2, MKRN2, PDX1, LMNB2, ACOX1, ZNF575, CARD10, MCTP2, ATP8B4, TMED6, ANKS1A, PSPH, DHH, GON4L, RYR1, GAD1,
PDE10A, NELFE, DDX20, FPR1, NAT1, SMAGP, ITGA5, METTL13, SARS1, JMJD8, ATP23, ALKBH7, IRS2, SFSWAP, RWDD3, PNPLA2, KCNV1, PRP4K, NDUFS4, CASP7, S100A6, LBP, GPRASP2, ELMOD3, HSD17B12,
FAT1, TUFT1, PRKCI, ZBTB44, SLC25A20, RRP8, CABIN1, AAAS, ARMC10, FHOD3, RHBDL2, RPL26, CHD1L, CLPX, NOX1, P2RY13, SLC22A13, PSMB7, AHCYL1, PLOD3, CYB5R5, CLCNKA, CD248, ZNF638, CRABP2,
MIGA1, DVL2, CEACAM8, RFTN1, PRMT2, PLCG2, TYRP1, BANP, MAP3K7, SPTSSA, MR1, CDC42EP1, CYP4F11, MICALL2, APOL4, CYP1A1, FOXJ2, ABCC1, SSBP3, CDR2, ABHD12, DCP2, CELF6, RAB9A, CCL15,
KTN1, FBXW9, PNPLA7, NR5A1, LDAH, CEP63, CDV3, NR5A2, DCXR, SIVA1, YTHDF1, SRCAP, DIS3L2, MYORG, NQO2, CELA3B, TAPT1, PAAF1, BICD2, MAVS, POLN, FBXO27, SCTR, ELMOD2, COL17A1,
ARMC1, CASP5, ITIH2, SKP1, ZNF17, TAF1C, NME5, CDC73, C3, AGXT, CCDC22, REG4, COMT, PYROXD1, PROZ, COXFA4, VEPH1, ARHGAP10, CBLB, CYP2A6, WWOX, EIF4A1, TMEM183A, ZNF326, TACO1,
ARMCX4, PCBP1, DPEP1, MPI, MT1A, ADH6, RPP30, CSGALNACT2, ELOC, MPST, ARHGEF1, EP300, KDF1, GLYCTK, PCDH12, UBE2V2, TOR4A, PRDX2, ARHGEF28, TPMT, RBM33, SDF4, ACTR8, STK11IP, RNPS1,
SLC19A3, SDR42E1, HAMP, ECHDC3, SRI, GPLD1, EFHC1, LSG1, RFLNB, APPL2, HAAO, SLC22A2, FMOD, ERCC3, CYTL1, TMEM39A, RABAC1, CPA4, TYW1, UROS, OVCA2, MMP13, GABARAPL2, TUBB2A, ETFDH,
DHX58, MFSD11, KDM1B, SDC1, ANKRD54, PPID, HES1, AP1S1, SNRNP200, ERLIN2, TRAPPC3, ADHFE1, YWHAB, DOCK6, OGDH, SNX21, PLTP, BRMS1, RPL8, MICAL3, PPP1R26, CREBBP, SEC61A1, BSPRY, GRN,
SQOR, ECI1, NPM1, SLC30A8, PDZK1IP1, TBC1D24, FARP1, WBP4, CISH, TMEM184B, ZNF217, TFB1M, FBXW4, SOD1, MON1A, AIFM1, SLC9A2, TNKS2, ITSN2, HAVCR2, DNMBP, CD48, KLF16, ARMC7, MRTFA,
KANK1, METTL5, SUB1, PON3, SH3GLB1, ADGRL4, UQCRFS1, DHX8, CD5L, PDXP, RHAG, TEK, SLC4A11, NUP37, EIF3B, TLCD5, TMEM43, MBLAC2, GLT8D1, HPGD, AGT, FCRL4, SAR1A, MAF1, HLA-C,
EIF6, MGAT4A, NOSTRIN, LATS2, SERPINA9, GABARAPL1, MPV17, H4C11, ZNF470, IGF2R, TBC1D23, HPN, KNOP1, BRWD1, BOC, MYO7A, VPS26A, EXOC3-AS1, AARS2, TYMP, LASP1, CEP57, HBZ, PIGP, NFIX,
SLC26A1, GPR132, OXR1, ARCN1, UFM1, PEX11G, MVD, KIR3DX1, PTPRCAP, GIMAP1, DYNC2LI1, PMVK, TMT1A, TMEM63B, PALM3, TMEM259, CYP11B2, ZNF621, MYH11, SLC14A1, ZRANB2, CRIPTO, HMG20B, C1orf174, SPECC1L,
PATL1, TMEM161A, PLEKHA3, SLC25A16, CA1, ARHGAP19, SLC28A1, SERPING1, RARG, ATG16L2, RBMXL1, BAIAP3, SEC23B, SCAPER, GPR18, NUP58, SHROOM2, TMEM134, IRX2-DT, ATP5MC3, PHF14, STUB1, FURIN, EFHC2, MAPK12,
THUMPD3, GSTA4, CTNND1, SLC16A7, PLAU, LIN52, SLC35E3, POLR1D, CSNK1E, RPL6, LTB, SLC39A14, TFEB, CCDC134, STRAP, TRA2B, DIAPH3, SLC25A3, GPR137B, UGT2B15, CEP350, SEPTIN2, KRT7, FRMD6, CTSW,
CHIT1, STK10, SIK2, EGLN3, EPDR1, C2orf15, USP28, CCSAP, MRPS30, AXIN1, VPS29, PPIP5K2, NME2, SIRT2, SCAMP3, ICE1, ATP5F1A, HINT1, MRPS7, DHRS3, KCNMB3, RECQL5, PAMR1, ZNF614, MTRFR,
SERPINB9, SEPSECS, LMF1, EDF1, GLUL, LSAMP, SDHC, SLC7A2, FBF1, SDAD1, NARS2, BCAS4, H3-3B, AKAP12, CYC1, ACP2, GNAI3, NXPE1, SIPA1L1, TBC1D10C, BACE1, UFL1, ZMYND10, BIRC3, USP11,
IL7, ZNF362, GATM, GOT1, HEBP2, CHCHD10, SIRT1, RAD23A, VAT1, EPC2, NUPR1, SLC22A12, ALDH8A1, CPE, ZFYVE9, SKIC3, DCTD, UCKL1, EXOSC9, SPI1, SNX10, KRT16, TSPAN2, NCLN, SPPL2A,
HACD2, ZC3H11A, SLC35B3, IGSF1, MSRB3, MTIF2, NFYB, ATF6, RAET1E, SQSTM1, BECN1, GREM2, ZNF567, ETV4, KANSL1, PBX3, SPHK2, WDR77, CCL20, LACTB, NDUFV3, ZNF777, SNRPG, PLEK, SMN1,
PHAX, NDUFAF7, TMX4, CCRL2, ABCB6, KCNK17, ARHGEF10L, AHDC1, ACAA2, DYNC1I2, DEFA1, UBXN11, TMEM176B, CLEC3B, PGS1, GALNT12, CASP10, WDR72, GNAQ, SEC14L4, GPN1, ACLY, COX5B, LAMTOR1, GBA2,
CHP2, SCCPDH, BLVRB, KMT2A, KCNK10, PSMD13, CPSF3, POU2F3, RBMX, SHMT2, KAT14, PPP2CB, C4BPB, CHTF18, APC2, ZNF501, KRTCAP2, ZNF483, RETREG1, ACAD10, VTN, COG4, ZNF318, IL1RAP, IGSF8,
EBI3, CCDC61, UBE4B, RBM4, CERKL, MFSD6, KANSL2, EPS15L1, MUC5AC, CDC42EP3, PEMT, PIGR, ITPR3, VCL, TBC1D25, ZNF280C, CNP, DYRK1A, NFKB1, NEK10, TRABD2A, PRICKLE4, ZMYND8, CHMP2B, MMADHC,
LSM4, PIK3AP1, ELAVL1, ACER3, CAVIN1, PRMT2IP, ALDOC, CAMKK2, GP9, PRKCSH, EIF5B, MIB2, SLC17A3, ARHGEF19, HGFAC, LRRC59, CFAP410, ITSN1, PLEKHB1, AKNAD1, OSR2, PSMA7, AP3S2, ANKRD36C, CD22,
TCTN1, GALNT14, SYCP2, PCYT1A, RBM3, RNH1, AFF3, SLC13A5, USP14, RSRC1, IRAK2, KALRN, MRPL13, FAM234A, IGFALS, XPNPEP2, I3L1I5_HUMAN, TRIM56, ARHGEF17, EXOC3L4, MRPS9, SLC9A1, TSC2, BCL2L13, MANF,
EPCAM, ERC1, ALYREF, METTL14, CRACR2B, NUDT13, ASS1, HELZ, ADIRF, PAX9, AMACR, GINS4, SLC6A12, UBXN4, USP40, CUL4A, COCH, NFKBIA, SLC23A2, PEX5, RNLS, ARHGEF6, ACSM2B, HBA2, PHETA2,
TMEM216, PLA2G7, TMEM14B, UGGT1, DDX3X, MGST3, DHCR7, SULT1C2, ZNF462, ACOT13, MAP3K5, GCHFR, HLX, EPB41L1, CGN, CELA3A, SLC41A3, SIPA1L2, CYB5R1, ASF1A, DAZAP1, GART, RDH12, VNN3P, RPS5,
WDR5, CACNA1C, H2AC15, IRF2, EI24, TM9SF2, PLEKHG5, YPEL3, G6PC2, TNIP1, UTRN, H4C5, CDH13, PECR, DTD1, RXRB, BRD4, CIC, SURF1, DDIT4, CALM1, CSE1L, APOOL, TIMM8A, GLG1,
MT-CO2, ZBED1, GCDH, REL, COQ6, DENND2B, RNF170, SPINK7, ITCH, PPP2R5A, LIPH, RPL10, SQLE, CAV1, SUCLG1, TCF21, RBM6, AQP10, CYRIB, RPS29, CENPS, ITGA7, ATF2, DOCK4, ACP1,
PPIG, CLTB, CBX5, VIPR1, MAP7D1, EGF, SLC2A10, CMC4, ANKIB1, EVC2, TRPV5, HYOU1, SYVN1, APP, SLC10A1, PUS1, PSMD10, SMARCD2, ARHGEF2, GIMAP4, LONRF3, IFIH1, IL17RC, RABEP1, MYH10,
TAX1BP1, RAVER1, USP5, WSB1, SEC11A, CAD, ACMSD, SKP2, C6orf89, WWC3, PXDN, IMPACT, AMY2A, TSPAN8, GSTT1, FYCO1, SLC17A5, CFB, PLLP, ACOT12, PCF11, HNRNPA2B1, MOCOS, MARCKS, DIO3,
SCAMP2, PDIA5, MUC2, EVA1B, ALDH3A2, FAHD1, RPL3, GSN, SACK1D, MPZL3, ZXDC, SKAP2, MAPK13, LSP1, KCNE4, MAP3K9, B4GALT4, CD79A, CXCL8, NASP, NXN, TAB1, SNX33, LAMTOR3, C1RL,
NAT14, EXOC4, AP3B2, TMEM230, FGFR4, TREH, GIMAP5, KCNK6, HGF, CYBRD1, SLC35A4, NTRK1, SRSF2, CCHCR1, PDCD10, ACADVL, VPS4A, RAD9A, STAMBPL1, ACAT1, PSMC6, TRIM47, OPTN, EMILIN2, TRIP12,
CMPK1, SEC13, GOLPH3, ZNF618, HKDC1, TRIM17, ZNF493, KRT9, RNASE3, APOC4, PTPRF, RAPGEF3, PHKG2, ELOVL5, PYCR3, BSND, OIT3, LEMD3, KIAA0232, TCIM, ARFIP2, NANS, CCAR2, C1QTNF1, COL4A1,
B3GALNT1, MTFR1, GSR, GIT1, UBE2O, STX10, SLC17A9, GYPC, TCEAL8, TMEFF2, INO80B, CAMK1, DNAJB1, SRPX, RHCG, MAP2, LIMS4, EBP, PHYHIPL, STXBP6, GSTA1, SS18L1, SH3BGRL3, RNF130, PARVB,
CD74, SRC, CENPW, SLC38A4, OGFOD2, GAL, L3MBTL3, NUP62, MRPL34, CYP4F2, SYNGR2, CCL15-CCL14, ZNF396, BIRC2, MPHOSPH6, HTR3B, BCL2L2, FABP7, PTER, SEMA4C, PHF1, UBN1, POLQ, RIPK2, PPARA,
POLR2L, EFHD2, IL36A, CEP44, INMT, TALDO1, SDCBP, PI4KA, GDAP2, POLR1F, GCAT, NOS3, TSNAX, AEN, GFUS, RDH16, ITGA9, SEC14L1, KLHL6, SPNS1, VASP, BNIP1, PLA2G4F, PSMB2, TRAPPC11,
SLCO4A1, YY1AP1, FGL1, DHRS11, SIGMAR1, CA5B, EBPL, GATB, GPATCH8, LPXN, EDN2, GCNT3, PTGDR, MRPS12, ACAD11, CMTM4, HNRNPL, SLC71A2, AKR1A1, MT1G, B2M, CAMK2N2, AGRN, IRAK4, AP2B1,
RPS12, TMED3, CDYL, ASCC2, CYP2B6, ARHGEF10, SKAP1, PSMD9, ACADS, MYOT, LITAF, GBA1, MYO1C, ZFP41, RCN2, CDH1, SPTB, RPL21, RBM15, DYSF, OSTM1, AKIP1, SEMA4D, PLCD4, SMG1,
PDE7A, NAP1L2, NDUFA8, FAXC, CHST7, RPL34, RIN3, TGFB1I1, PMPCA, LMAN1, SPON2, B4GALT7, CARHSP1, RSPRY1, TAF12, FAM120A, NCSTN, FKBP2, CORO7-PAM16, FOXRED1, SEL1L, PLIN1, COL1A2, GSTO1, GPR87,
ATP5F1E, HDHD3, THRA, KMT2D, ASCC3, TCAF1, ZNF215, MRPS15, RHBDF2, CDHR3, RNPEP, CNRIP1, TMEM154, NCOA6, KRR1, MOGAT1, F13B, SYNE2, IGFBP4, MAFF, BTBD10, POLR1A, FST, FKBP3, CAVIN3,
ADAMTS20, FGFR1OP2, H1-0, HAPLN3, ITGB1, TUBA4A, YKT6, ALDH1A1, LY9, RB1CC1, SLC9A4, ASB15, AACS, PRR12, MTMR12, VIPAS39, FAF1, GZMB, PRMT7, NUP153, COQ5, USP47, MRGPRD, SERPINI2, RELT,
PKP2, ETNPPL, SMOX, SERPINA3, PPIP5K1, NUP210, RPL5, MPO, MGST2, DIDO1, SIGIRR, PARD3B, ARHGAP17, TTC5, CRCP, XRCC1, CTSA, CDHR5, DMAP1, SETD2, SET, TMEM106A, STAU1, RPL10A, MYO1G,
DOLK, PPFIBP1, BCL2L14, FOXI1, MORC2, CYBC1, ACTR1A, ZDHHC5, RPS6KC1, IBTK, IL17RE, RGS18, HMGN3, RGL3, CLIP1, SBDS, OPRD1, ENAH, TMBIM1, KIAA1191, ALDH7A1, PRKAR2B, SYNJ2, ITGA2, FASTKD4,
SRRM1, PRSS36, ZNF354C, DHX35, SLC16A9, PRRC2B, NCBP1, CLEC7A, CYP27A1, ARFGEF2, SLC12A4, ZBTB21, PAXIP1, SMC3, PKLR, LONP1, RIC1, DYNC1LI1, SELENOH, GOLGA4, CSRP1, TP53INP2, SLX4, NQO1, KIF5B,
MYO1A, DNAJA2, TMEM80, SP110, RPL22, RBM10, ELOVL1, PDSS1, GRAMD2B, RPL13A, RAB24, ARHGAP31, TCEANC, MT2A, WWTR1, FOLR2, ACACB, IFIT1, NPR3, SLC35E2B, BMP4, ILF2, SYMPK, SYBU, SRPK1,
KRT24, UQCRC1, DLAT, CRB3, MRPS27, ADAM15, CYP4F12, RAB3IL1, DBNL, SEPTIN6, CLINT1, AMT, SOX13, SNRK, CCN2, CTNNA3, CDKN2C, MSTN, WDR1, ANXA8L1, PLA2G2D, MTA2, TNC, OSR1, YARS1,
GXYLT1, SLC11A1, MUC13, BMP5, SZT2, FADS1, LUM, ZDHHC7, DBP, FXYD2, C4BPA, RFX7, TGM2, TESPA1, NECTIN4, NUGGC, HLA-B, LSR, RUFY1, CKAP4, PEX6, SMARCC1, HAL, XRN1, ARHGAP27,
CDK7, DKFZP686D09174.1-001, PILRA, ATP6V0A4, BCORL1, DHODH, PLGLB2, DPCD, TUBGCP6, EYA1, RXRA, GPR146, TMEM267, KLHDC2, TPCN1, SPTBN2, SUGP2, COLGALT1, GGA3, IFFO2, ATAD3C, SMR3B, DGCR6, MYBPC1, FLG,
CMAS, ITGAD, DHRS9, NNMT, ETV6, LRP1, SLC34A1, P2RX1, NR1I3, PLOD1, SNTN, SULF1, BDH1, ATP6AP1, DNTTIP1, RAB3GAP1, ZFYVE16, TBXA2R, BBS12, TIRAP, TMEM14A, ARHGEF40, MYL1, NAIF1, COL16A1,
KCNMB1, KLC1, BLTP3A, ORM2, PAF1, ARL17B, ACAT2, TMEM119, CHD4, MYO18A, CLDN1, C1GALT1, ATOX1, CEACAM5, CD300LF, FHOD1, TRIM25, STAB1, PHF12, CASK, TMEM11, YY1, CTSV, PLXNA2, SLC4A7,
CCNI, CFHR2, LMTK2, GAL3ST1, MIDEAS, TMEM60, MINDY1, TTC21A, CTNNA1, HELZ2, RPL35, TLCD3A, LMAN2L, FNBP1, CD63, CENPV, UGT2A3, SCPEP1, RPL38, IL13RA1, SERPIND1, UNC45A, KIF1B, GTF3C5, GLTPD2,
ZNF800, PRDX3, PRUNE2, H3C6, PLOD2, MAP4K4, ARL3, AGTR1, CAVIN2, HADHB, MTERF4, L2HGDH, CD79B, LYNX1, TBL1X, PAK1, BCAS3, SPATS2, KLKB1, LYPLAL1, HBG2, RICTOR, OLFM4, ARL17A, MARCHF1,
CDX2, ACSM3, TMEM260, HECW2, RPL27A, ACTG2, FUNDC2, EEF1AKMT3, CTH, DCAF7, RBM28, CLEC17A, NSMCE3, ORM1, SETDB1, ATRN, SLC52A3, EPS8L2, REN, GIT2, AKT1, MICAL1, ALPG, TOMM22, SLC35B4,
TRIM21, STAT1, NAP1L1, RASSF4, CACNB3, RNF32, EBNA1BP2, C19orf12, DENND2A, SCML4, PROM1, AGPAT4, ITGAV, OCLN, PLEKHH3, SNX16, RAB1B, CCT5, ATP10B, LRRK2, SAMD9, PDPK1, NUDCD1, TRNAU1AP, VSIG2,
TMEM184A, GARS1, CYP2C8, NBAS, DIXDC1, RND3, CSDE1, MCOLN1, MALT1, PPIL3, EPN3, PPP2R1A, WASH6P, CALML5, LBR, KRT20, NPHS2, GYPA, DERL1, PCNA, LRPAP1, TRMT2A, PPFIA4, ZC3H14, LILRB2,
ODF2, CARD14, MT1F, PTMA, GC, CCS, PNCK, NKRF, GDE1, MVP, LHPP, NUP50, PTCD1, LAMA5, COPE, SCAF8, ATP7A, POLR2F, HGD, USHBP1, FN1, ASB7, POU2F1, PHIP, ANAPC1,
CETP, TAB3, APOB, LARP6, COL12A1, BCAP29, SLC2A6, KLF3, JCAD, TRAP1, PAFAH1B2, ELMO1, ZNF343, E9PJC4_HUMAN, LRWD1, NAGS, CD38, SGCB, APOE, ATG2A, FNDC3A, ZNF471, ZNF564, ACOT2, NCAPH,
METAP2, ZNF641, PCBD1, RAP1GAP2, NOSIP, VCP, GLA, BST1, CIRSR, JADE2, LYRM4, EPN1, NEK2, NKAP, NUDT2, TBC1D14, OAT, RMDN1, IVD, TAF10, TKT, TLR1, CHGA, MMP23B, ALDH6A1,
ATP5MC1, SSRP1, VEGFA, AP2A2, ENTR1, ENOSF1, SLC2A4, MID2, RAB1A, UBIAD1, KRT76, ATP5F1C, SLC23A1, DNAJC21, MAPK8IP3, CLDND1, FN3K, PLIN4, ZDHHC9, C6orf120, G3BP2, ARPC5, KDM2B, APLF, ACACA,
RCSD1, ATP13A3, TRIM24, DOCK7, FAU, SLC7A13, COX8A, SLC4A1AP, MARK3, USP15, LIPT1, PSAP, CLEC14A, UBE2I, IRAG2, PHYKPL, GMEB2, PAPOLA, CENPQ, RPRD1B, ZC3H18, SH3PXD2A, PKM, ABCA1, CLCC1,
MED21, NDUFA2, HNRNPH3, UPK1B, NCKIPSD, CORO7, PHACTR4, ZNF148, SH3YL1, PXMP4, SHPK, RFK, HARS2, ZNHIT6, DENND4A, RPS21, ERBIN, SYNCRIP, ZNF385D, PLEKHB2, CRBN, INTS3, HEPACAM2, TMX2, SP100,
ACSL1, CLTRN, SMN2, EML1, AMFR, MEP1A, DHRS7B, TBC1D10A, NDUFA1, MPHOSPH10, PTK6, PPIH, FKTN, BUD13, SAMD1, HSPH1, PIN4, RRBP1, CPQ, UNC119B, PLXNB1, SLC10A2, NRDC, RPAP1, ANKRD13C,
DAP3, ZBTB20, PROX1, ASGR1, FABP3, GGT1, B4DLE8_HUMAN, PCDH1, ESAM, MAST3, NRXN3, PNLIP, PNKP, DFFA, SLC22A11, MRFAP1L1, KLRK1, FBXO6, NAA30, PCMT1, JUND, MTMR14, PA2G4, RPL7A, EEF1G,
TASP1, NDUFAF1, EIF3H, FKBP11, H3C2, CD58, ST3GAL6, HSPA14, TPK1, GPSM3, NECTIN3, MPDZ, LRRN4, RC3H1, EEPD1, PAIP1, DNPEP, KCNN4, RASA2, ZNF22, REG3G, ZDHHC4, TP53I3, EIF2B4, CYP39A1,
PMS1, EEF1A2, SUPT6H, HRC, FBXO2, PLEKHF2, STK11, PPFIA1, DYNLL1, SORD, HEBP1, TMEM62, CDK10, SFPQ, ADH1A, EMP2, L1CAM, LIMS3, IMPA1, SDR9C7, FITM1, REG1B, CHMP1A, HPRT1, DHRSX,
ABL2, MEF2D, DOK4, TNRC6A, MSRA, RNF38, ATP6V1B1, ENTREP3, SLC15A3, NCBP3, CD55, ENTPD5, TXLNA, OSMR, ALDH16A1, VCPIP1, RRP1, PLXNA4, CEP57L1, PTPRS, HLA-A, GSK3A, PSMA4, ERLIN1, GSDMD,
CDAN1, MITF, CSNK1G2, STX3, NRIP1, ADM2, CRYL1, SLC46A1, C11orf87, OTUD5, ICOSLG, SGPP1, PUDP, RPS11, CLTA, CANT1, PDCD6, PTPRN, CEP131, CBFA2T2, TXNRD2, TYR, BRAT1, ATG4B, RPL36AL,
MYO9B, H3C11, IFNW1, CHAMP1, REEP1, PPP2R5D, THY1, NOXO1, GPR55, TBC1D16, DENND4B, CBS, NGEF, H0YN99_HUMAN, KCTD21, ATF7, UBN2, RANBP6, UROC1, COQ10A, CADM1, SLC22A4, ARAP1, GINS2, KCNQ1,
RGS3, KIF12, FGD2, EMC2, SLC30A5, GCSH, DENND1A, DNAJB9, INS, SLC9B2, TAF9, MIA3, CHST13, H3-3A, CIAO2B, PEAR1, C5orf15, CSRNP1, CLDN2, SIGLEC7, RERE, B3GNT1, SCYL3, OTUD7B, CR2,
CEACAM1, CDH16, RPL39, CLEC6A, TMPO, UBE2Z, NCK1, UBASH3B, TMIGD1, U2SURP, SLC25A47, LGALS2, AHNAK, SLC4A2, PCK2, IK, GRK4, COPS4, CHMP4B, RFESD, BCAR3, CAPN5, EIF2B1, MUC6, MSANTD4,
PMP22, SAP30, VPS52, TNNT3, PSG11, FGB, QSOX1, PTH1R, DEFB1, H4C1, ALCAM, ZFHX3, TMEM185B, GMFB, OGDHL, EZH2, TERF2, FRY, LTBP1, B4DQ47_HUMAN, TXN, SEPTIN4, NAXE, FUBP1, DECR1,
MED1, ARL6IP6, CMA1, MAZ, HYCC2, BZW1, SNX15, PHB2, CENPL, CDK9, BAD, DIP2B, STIM2, BCL2L11, TRPC4, PHKG1, SFXN5, RABEP2, TSFM, GTF3C1, NPEPL1, GSTA2, HMCES, HP1BP3, PLAGL1,
CRKL, PKN1, PDE4DIP, LRSAM1, H2AC8, CARD16, ATP6AP2, LYPLA2, TXNL1, TDO2, RPS25, TJP2, CPEB3, ABCA9, PNLIPRP1, KRT222, MCAM, DNAAF2, CDH2, AFG2A, KIF1A, VPS33A, F9, GRIK4, RALGPS1,
LGALS3BP, GNG5, DEFA5, NMRK2, PDS5A, PCSK7, LRTM1, ZC4H2, IFI27L2, MALL, USB1, FRS2, SYDE1, REXO2, STXBP3, ZSCAN25, ATP1B1, BOLA3, TMEM35A, RBP1, SHROOM3, FXR2, TMED1, CNOT2, ARL6IP4,
H1-4, PLCB2, CD276, LAD1, SLC60A2, ZFP64, SLC47A2, REPS2, SHBG, SERPINA10, POFUT1, RPS27L, CDC5L, ALAS2, ABCE1, KRT8, POSTN, DAPK1, SLC9A8, ZBED8L, TNFRSF11A, ENSA, UBXN6, ASAP3, ZSWIM8,
YIPF1, ZMYM3, DDX46, ABHD10, CD7, DNAJC10, COL5A3, CYSRT1, CD320, CPT1C, POMGNT1, GAL3ST2, EPN2, FGFBP1, SNX9, NPTN, SENP2, RPN2, CEP170B, MAP1LC3B, GTF3C2, TMEM187, IGFBP2, FABP4, AP1G2,
PIP4P2, NOX5, PAOX, NOTUM, DGLUCY, LAMTOR5, GNA15, CERS4, STEAP4, FLVCR1, TPPP, PRRG4, CEP128, UFC1, RNF186, LAMP1, PTPN4, ZNF414, ATG7, TUBGCP2, AP1S2, PPP2CA, IFT88, DNAJC3, LYRM2,
DISP1, USP7, ACKR2, TUBD1, ARMC6, GLO1, RPS8, MAGEF1, TMEM54, ALAD, AP1B1, NFU1, CRYM, C1QBP, AADAT, TBK1, CDCA7, EVI5, GMIP, GJC3, JOSD1, PAQR7, ESRRG, AMBRA1, RETSAT,
PARP15, MLC1, UBC, ACSL5, RNF122, ADPGK, ABHD12B, IKBKB, ALG14, TXNDC5, TBC1D17, PLN, COX6A1, ARID2, AKAP11, SEPTIN1, TSPAN15, LCP1, APBA3, ABCC3, SVIL, PARP14, CDA, LAG3, FABP6,
STK16, GALNT11, CADM2, KAT2A, FETUB, CPA2, PHACTR3, RPL37, CCDC86, USP6NL, NSL1, CHCHD5, ARPC3, ABCG5, BHMT2, MEAK7, CHST5, MC2R, TRIM16L, ANXA11, FXYD3, ATP6V1H, S100A11, SLC2A9, SP2,
CA5A, PARVG, TCEAL4, CD163, GAK, CAND1, TAT, SLC43A3, SMYD2, SPG11, SAP25, PPP4R3A, SLC7A7, FGF13, CARD6, SNCG, POLR1G, CNOT8, SLC2A3, CRP, AP3B1, SPRTN, HSP90B1, PPP1R3B, ACAA1,
COL6A6, DIO1, CDC20, URM1, RRP1B, RPS16, EHMT1, RBBP7, APOA2, REC8, UBA6, MMP21, UBXN2B, PLA2G6, SNRPF, COMTD1, SPTLC1, ARL4C, RTRAF, CEP104, DOT1L, PSME3IP1, TRMT1, PLA2G1B, MYOM3,
TAOK3, PGA3, GHITM, SERPINB7, INHBE, GIN1, CEP43, PELP1, HSPA12B, FUCA1, ATPAF2, SCG5, VMO1, SHTN1, C2CD4A, ZFP36L2, VPS72, HPCAL1, KIAA1549, ARHGAP33, EIF2A, CRIPAK, SAFB, MYO6, ASB4,
NUDT21, MYNN, KIF4A, SH3BP1, DHDH, NXPE4, FMO1, FBH1, MELK, CLEC2B, APLP2, ENPP7, COL3A1, HES4, ATL3, PON1, ZNF507, DNHD1, MECP2, FGF19, SEC61B, CYB561D2, GPKOW, PTRHD1, PAX5,
ZDHHC20, ACTA2, PRMT6, NCOA3, TPD52, ESYT3, PHF10, ADGRA3, SPINK1, GEMIN6, SNRPA, GOLGA8A, HPSE, SGCD, TRIP6, CELA2A, H2BC7, TMTC1, NPR2, EXOC3, GPX1, ABLIM3, CETN2, RARB, ANP32A,
PRSS3, BLK, RNF8, SPR, TAGLN2, BCS1L, CCDC51, SAP30L, RNF24, NAGPA, CEBPZ, CKAP5, ADNP, CYB561A3, SNAPC5, ITGAM, SH3BP2, F11R, NMT1, CACTIN, TAOK1, PRKAG1, TRIAP1, CLDN19, FGA,
DYNLRB1, FKBP5, MED12, AASDHPPT, CAMK4, RAD21, GOLM2, ZMYM5, INHBC, FER1L6, TMEM125, MUC12, TAGLN3, RAC1, GNMT, GPN3, NT5C3A, WNT5A, HYI, STS, CRNN, ITGB4, NEFH, DYNC2I1, HS1BP3,
ARL8A, SMCO4, RPL35A, TRPV4, RAB14, CYP2D6, XPO7, NDUFS2, RSL24D1, PRKCH, SIK1, IL22RA1, RASSF9, TGFBI, TJP1, CNOT11, SCML1, TMEM39B, SPN, NKX6-1, MSR1, NDUFAF5, TSPAN12, SLC16A12, EIF3C,
DBN1, TXNDC15, HNF1B, MOCS2, DPY19L2, SEPTIN5, CD302, ABCC12, TMEM132E, HAO2, GDF3, ACKR5, DENND1C, SERPINC1, PRSS22, TMC6, TSC22D2, B4DF76_HUMAN, COL14A1, H1-2, HSP90AA1, CFL2, RBM39, CEP76, OCRL,
GGT6, ARHGAP23, COQ2, OPCML, FTCD, ZNF250, IDI1, SLC30A9, HOGA1, AKR1B10, CSF1R, ZNF639, RASD1, ADGRA2, CCDC14, H2BC10, FNDC3B, PRPSAP2, USP16, PLS1, LRP2, ISCU, RBBP6, SRSF11, FOXRED2,
RGS9, GP2, TSPAN9, DNAJC5, YRDC, ZBTB48, ADCY10, AIF1, UPF1, KLHDC7A, HPX, CLK3, FBXL12, BCL2L15, SP3, WDR46, MS4A6E, XYLT2, CBX1, KHDC4, PPP1R16A, RUVBL2, RPA1, PRDX4, DNMT3B,
TMEM255B, OTUB1, RPS20, PID1, ITIH3, TNFRSF11B, SLCO2B1, WDHD1, SLC13A2, AOAH, BPTF, SLC2A5, CYP2C19, DDX51, SRP9, ENGASE, ELP1, GRPEL2, CDK13, ZBTB5, ALLC, NCOA7, AIMP2, TMUB1, GORASP2,
FGG, PVR, C8A, THOC2, UGT1A10, POF1B, NENF, SLC22A6, ARID1A, NOL8, SLC5A9, HS3ST3A1, SLC66A2, CAPZA2, MPEG1, ORC3, AMBP, TFF3, PGK1, LEPR, PDCL3, CTPS2, BCHE, NECTIN2, GAPVD1,
NOP10, PARK7, YWHAQ, CEL, OSBPL9, CFP, CRYAA, BNIP3L, TAF2, SDHA, TEN1, APOO, PPA2, STK40, ATPSCKMT, SYPL1, GDA, PEA15, VEZT, NAT9, NRAS, RNF213, RNF169, NIPSNAP2, LSM3,
EFEMP2, MME, EPB41, TMCO4, SNIP1, MAPRE3, TSEN2, ADRM1, ETV1, MOB4, CSTF3, PRAP1, GLRX, AGL, AGTR2, PAM, AQP9, NDUFAF3, SEC24A, PGA4, COX17, DDX19A, SYNRG, PLIN3, ASPG,
MZT2A, RASGRP2, NAA16, LCN2, IL16, GLB1L2, ACOT7, SDS, ASB8, ENTPD1, LSM14A, TOMM70, RBM7, PCGF5, GNL3, PURB, DOCK5, PCYT2, ARRB1, MARCHF7, GCFC2, RAB11FIP5, EML3, FOXL2, GM2A,
ACBD3, RAB6A, CYP4A22, SLC23A3, SMARCA4, CKM, STMN3, AOC3, DENND3, PICALM, SERINC3, NELFB, PRUNE1, ERP27, APOA1, GPR39, YIPF4, ANGPTL3, DNASE1L3, DPP9, CHRNA7, MRPL11, HDLBP, LDLR, ZWINT,
SDR39U1, VAMP3, HUS1B, POLR3E, OPA3, RTN1, CAMKK1, GSKIP, ISG15, ZNF774, ARHGEF12, AMPD2, CREG1, CA11, CHMP2A, H2AC17, SESTD1, GORAB, EDN1, ZNF417, NIT2, SH3RF3, SCRIB, HMGCS1, PLCD1,
PRPF39, COL8A2, MPZL2, LBH, CCR4, STT3B, DENND5B, MPV17L, ITGB7, CA12, DNLZ, DCP1B, SCNN1B, PWP1, IWS1, SULT2A1, RAB11FIP1, CACNA2D1, AMOTL2, DGAT1, GLRX2, PCNX1, TSHZ1, DPYSL3, AKT3,
KCNS3, FOXA3, DGCR8, ANPEP, SIRT6, SAA4, GET3, FBN1, PARS2, PPWD1, MGA, CCL11, DIS3L, PTS, Q86TU3_HUMAN, SLC25A18, SLC4A4, H2AC13, CTRB1, ZNF185, H3C7, RXYLT1, INPP5B, ZPR1, NDUFB1,
HNRNPUL1, RPL22L1, NOC2L, QPCT, SLC20A1, MLX, ATP5F1D, GTF2H5, GLDC, STAM, DGCR6L, EVL, CLOCK, BCR, LARP1B, CPNE3, RBM26, FLT3LG, CENPB, IL1RN, AK4, FLOT2, SNW1, ATMIN, PMEL,
LIMS2, F7, RBFOX2, TNIP2, SNX2, KAT2B, FHIP1B, TSLIG3A, PYY, ZNG1A, UBE2N, MBIP, ABHD4, RAP1A, ABCB10, APEX1, PIP5K1B, CASR, KCNK3, BIN1, EEF2K, TTC38, GMPPB, MRPL17, UPP1,
XRCC6, DCD, ADAP1, CCM2L, AURKB, NEK3, METRNL, BLOC1S6, HSPD1, PLEKHM2, IDS, CCNL1, PARP4, CRIPT, FUOM, STX5, SAFB2, SRP19, TBXAS1, CCNB1IP1, TMEM184C, PRKAG2, WDR48, PKNOX2, SEMA4B,
C1S, EIF3F, NGRN, GALR1, OBSCN, RESP18, NSMF, KCNJ5, PCID2, FUT5, DLST, TENT4B, ITPRID2, ASPM, DYNC1H1, MPC1, LAGE3, SLC7A8, SRP54, MDP1, GAS2, PEX3, TPI1, FA2H, NPDC1,
BTNL3, G6PC1, CORO1A, ARHGAP35, SRPRA, SEPTIN7, HDX, NAPG, FAAH, PRKAR1B, NMNAT3, LYG1, PROCR, KMT2E, TGS1, IKBKG, MYSM1, PHPT1, DAAM1, CHMP5, RBM27, MAPT, TRAFD1, DDX56, NBL1,
LZIC, PHOSPHO1, KRT5, DNM2, GFRA3, ANGPT2, NEK9, ARMCX1, S100A14, MCC, ACTRT3, BCL7C, LNX2, NDE1, SLC26A3, TAOK2, SIRT3, SUMF2, ZNF438, SLCO1B3, PRG2, SIGLEC10, LRRC17, XYLB, TRAPPC8,
MED18, PLIN5, PPP6R2, KYAT3, RNF20, FBXL5, FARS2, CTSB, RASAL3, PHYH, ACTR3, GAD2, NAGA, TBCD, CHAC1, SNF8, FEN1, ILF3, COMMD8, VPS37A, PEF1, ADGRG5, KLC4, PLA2G15, OGT,
ARFGAP2, KICS2, RARS1, SULT1A3, PCLAF, EIF3G, FLII, NOX4, ORAI1, AGMAT, LSS, LYPD1, TSPAN3, RPL29, HAVCR1, NOS1AP, CYGB, TBC1D1, EVA1A, SLC35A2, ITPRIPL2, CIAPIN1, MLEC, MRM3, AURKA,
FAM8A1, CTNS, CPSF7, FLRT3, CCM2, TNPO1, SLC25A21, ZNF444, SDHB, INTS1, FHL1, AKR1D1, PTPRB, PRKAR1A, P4HA3, NDUFV2, PACS1, CORO1C, GSTT2B, CTSZ, MAP3K10, DNAAF3, SPTLC3, ZUP1, XPNPEP1,
PSMB6, BRAF, TACSTD2, MUC3A, ABCA2, SH3BP5L, MOGAT2, SLC29A1, CCL2, NRBF2, PPP1R1B, REXO1L1P, SCO1, UBE2W, ARMH4, INTS13, TPP2, RCC1, MRPL14, ELF3, ZNF569, MAN2B2, CCNH, PFDN2, GNB1,
SH3RF1, SPPL3, DENND2D, MSL1, AMDHD1, LAMP2, IST1, ABCC2, PLBD2, ATP7B, MFAP4, CNN1, CMKLR1, CNBP, PRKDC, DDOST, MS4A7, GALNT6, DHCR24, ODC1, NUB1, ARVCF, ITM2B, NMT2, CHD8,
DPY30, PDLIM2, C1orf198, WDR83, HNRNPA3, MSX2, UCP2, RPS17, GIMAP8, IAPP, MAN2A1, SOX10, HYAL2, SNAP23, KLHL14, NUDC, SLC61A1, DPM1, NPR1, VAMP4, WRNIP1, ACSS3, IRS4, WWC1, FAM20C,
MTFP1, BIN2, MAN1B1, ZBTB18, IMMT, MIGA2, NKX2-3, ARID4B, C2orf42, RABGEF1, SLC34A2, FANCG, SLC39A3, ZNF583, BIRC7, DUS2, SCNN1A, NLRC5, H3BQ75_HUMAN, HUWE1, ACTN1, SYNPO2, EHD3, MREG, NDUFA5,
ABCC11, RNF185, RPS6, LUC7L3, MRPS5, SLC35G1, ARHGAP15, FAM169A, TMEM163, ABCC6, CC2D1A, DCTN5, KCNIP2, CHST15, MYL12B, ZBTB7B, IYD, SHISA4, IL37, DICER1, ARL6IP1, NARS1, SNAPC1, CDADC1, PSG3,
AHNAK2, CAST, SIGLEC8, RALBP1, TUT7, TBC1D10B, PSMD1, OSBPL3, MT1X, CD180, CYP7A1, GPRC5A, A1BG, DUSP19, BASP1, PSMC3, NFAT5, CNPPD1, FUS, SIRPA, ZC3HAV1, PLSCR4, RPS14, FIP1L1, MASP1,
GLYAT, INTS12, PRPF38A, AARS1, PAQR3, SCGN, PLXNB2, APOL1, SENP7, CALU, MTCH2, ARFGEF1, CPT2, EXPH5, LPGAT1, MTTP, NFIB, RNF31, TMEM207, PDS5B, STARD3NL, RILPL1, GIGYF2, NDUFB9, UQCRH,
ZNF670, PDHB, CARMIL1, GTPBP1, FDX2, WNK4, DYNLRB2, NSFL1C, KLHL21, LGALS12, ZNF628, DAGLB, CTIF, ARFIP1, CHCHD3, RAB7A, PAG1, SLC9A9, TAF1A, LANCL2, CNOT1, GGT7, CFLAR, GHRL, HDAC7

Term: viscus
An internal organ of the body; especially: one (as the heart, liver, or intestine) located in the great cavity of the trunk proper.
Identifier: BTO:0001491
Parent terms: part of whole body
Child terms with annotated genes: adrenal gland (195); alimentary canal (1982); bladder (241); kidney (1349); liver (4841); pancreas (817); urinary tract (1555); spleen (708); parenchyma (4)
